# Abnormal brain FDG positron emission tomography

Organism: Homo sapiens
Source: Enrichr library DisGeNET
Set type: genes associated with a disease
Resource: https://www.disgenet.org

Genes (11):
- C9orf72 (C9orf72-SMCR8 complex subunit)
- CHD2 (chromodomain helicase DNA binding protein 2)
- CHMP2B (charged multivesicular body protein 2B)
- GRN (granulin precursor)
- MAPT (microtubule associated protein tau)
- PSEN1 (presenilin 1)
- SLC6A1 (solute carrier family 6 member 1)
- SQSTM1 (sequestosome 1)
- TMEM106B (transmembrane protein 106B)
- TREM2 (triggering receptor expressed on myeloid cells 2)
- VCP (valosin containing protein)
